increased size of the central endoderm
Xenopus laevis, Xenbase phenotype annotations

An increase in the size of the central endoderm.

Identifier: XPO:0103375
Synonyms: enlarged central endoderm

Genes whose perturbation gives this phenotype (2):
- smurf2.L (SMAD specific E3 ubiquitin protein ligase 2 L homeolog): morpholino injection PMID:22674516
- smurf2.S (SMAD specific E3 ubiquitin protein ligase 2 S homeolog): morpholino injection PMID:22674516
